PDE1A
Homo sapiens, miEAA, miRTarBase mature

microRNAs (11):
- hsa-miR-1264
- hsa-miR-133a-3p
- hsa-miR-133b
- hsa-miR-3691-3p
- hsa-miR-4698
- hsa-miR-515-5p
- hsa-miR-519d-5p
- hsa-miR-519e-5p
- hsa-miR-5587-5p
- hsa-miR-5695
- hsa-miR-8063
